# Human Inh L2-5 VIP BSPRY

Organism: Homo sapiens
Source: Enrichr library Allen Brain Atlas 10x scRNA 2021
Set type: marker genes of a cell type
Resource: https://portal.brain-map.org/

Up-regulated or higher (21):
ANKFN1, ATP1B2, BTBD3, BTG1, CCNG2, CFAP97, CHST15, DHX36, DLGAP3, EPHB1, LOC101927078, LOC101927960, LOC105371352, LOC105379067, MARCKS, NR2F1, PCDH19, PLS1, PTH2R, VWDE, ZBTB18

Down-regulated or lower (66):
- AMMECR1 (AMMECR nuclear protein 1)
- APBB2 (amyloid beta precursor protein binding family B member 2)
- B3GALT1 (beta-1,3-galactosyltransferase 1)
- BCL11A (BCL11 transcription factor A)
- CACNB4 (calcium voltage-gated channel auxiliary subunit beta 4)
- CACNG2 (calcium voltage-gated channel auxiliary subunit gamma 2)
- CACNG3 (calcium voltage-gated channel auxiliary subunit gamma 3)
- CASC3 (CASC3 exon junction complex subunit)
- CDKL5 (cyclin dependent kinase like 5)
- CEP112 (centrosomal protein 112)
- CHL1 (cell adhesion molecule L1 like)
- CLVS2 (clavesin 2)
- CNNM1 (cyclin and CBS domain divalent metal cation transport mediator 1)
- DIPK1A (divergent protein kinase domain 1A)
- DLGAP2 (DLG associated protein 2)
- DNM1 (dynamin 1)
- DOCK7 (dedicator of cytokinesis 7)
- DOCK9 (dedicator of cytokinesis 9)
- DPP6 (dipeptidyl peptidase like 6)
- EEFSEC (eukaryotic elongation factor, selenocysteine-tRNA specific)
- ELAVL2 (ELAV like RNA binding protein 2)
- ENOX1 (ecto-NOX disulfide-thiol exchanger 1)
- ENTREP2 (endosomal transmembrane epsin interactor 2)
- EPB41L3 (erythrocyte membrane protein band 4.1 like 3)
- EXT1 (exostosin glycosyltransferase 1)
- FARP1 (FERM, ARH/RhoGEF and pleckstrin domain protein 1)
- FBN1 (fibrillin 1)
- FHIT (fragile histidine triad diadenosine triphosphatase)
- FMN1 (formin 1)
- GABRA4 (gamma-aminobutyric acid type A receptor subunit alpha4)
- GFOD1 (Gfo/Idh/MocA-like oxidoreductase domain containing 1)
- GRIN2A (glutamate ionotropic receptor NMDA type subunit 2A)
- IFT38 (intraflagellar transport 38)
- ITPR1 (inositol 1,4,5-trisphosphate receptor type 1)
- KCNH1 (potassium voltage-gated channel subfamily H member 1)
- LHFPL6 (LHFPL tetraspan subfamily member 6)
- MCTP1 (multiple C2 and transmembrane domain containing 1)
- MIR181A1HG (MIR181A1 host gene)
- MSRA (methionine sulfoxide reductase A)
- MYO6 (myosin VI)
- NETO1 (neuropilin and tolloid like 1)
- NEXMIF (neurite extension and migration factor)
- NFASC (neurofascin)
- OSBP2 (oxysterol binding protein 2)
- PAK5 (p21 (RAC1) activated kinase 5)
- PATJ (PATJ crumbs cell polarity complex component)
- PBX1 (PBX homeobox 1)
- PDXDC2P (pyridoxal dependent decarboxylase domain containing 2, pseudogene)
- PPM1L (protein phosphatase, Mg2+/Mn2+ dependent 1L)
- PPP6R3 (protein phosphatase 6 regulatory subunit 3)
- PRICKLE2 (prickle planar cell polarity protein 2)
- RABGEF1 (RAB guanine nucleotide exchange factor 1)
- RAP1GDS1 (Rap1 GTPase-GDP dissociation stimulator 1)
- RGS7BP (regulator of G protein signaling 7 binding protein)
- RIMBP2 (RIMS binding protein 2)
- RNF24 (ring finger protein 24)
- RYR2 (ryanodine receptor 2)
- SCD5 (stearoyl-CoA desaturase 5)
- SERPINI1 (serpin family I member 1)
- SLC35A1 (solute carrier family 35 member A1)
- SLC8A1 (solute carrier family 8 member A1)
- TARDBP (TAR DNA binding protein)
- TENM2 (teneurin transmembrane protein 2)
- TOX (thymocyte selection associated high mobility group box)
- ZMAT4 (zinc finger matrin-type 4)
- ZNF385B (zinc finger protein 385B)
